# GO0040007 growth

Organism: Rattus norvegicus
Source: miEAA, miRWalk GO mature

microRNAs (4):
rno-miR-1-3p rno-miR-15b-5p rno-miR-16-5p rno-miR-34a-5p
